Organism: Mus musculus
Source: singleCellBase
Tissue: Epithelium

Markers, PMID 33378681 (3):
Ncr1, Gzma, Itgae

Cell type: Natural killer (NK) cells, Epithelium
Papers: Aging-Associated Alterations in Mammary Epithelia and Stroma Revealed by Single-Cell RNA Sequencing
